# Twsg1

Organism: Mus musculus
Source: miEAA, miRTarBase mature

microRNAs (4):
- mmu-miR-149-5p
- mmu-miR-181a-5p
- mmu-miR-30e-5p
- mmu-miR-7b-5p
